# early endosome to recycling endosome transport (GO:0061502)

Organism: Drosophila melanogaster
Source: FlyEnrichr library GO Biological Process GeneRIF Predicted zscore
Set type: genes predicted for the term from their co-expression with genes already linked to it

Genes (30):
- AGO1 (Argonaute-1)
- aPKC (atypical protein kinase C)
- Atg1 (Autophagy-related 1)
- BicD (Bicaudal D)
- CG3632 (uncharacterized protein)
- chn (charlatan)
- Csp (Cysteine string protein)
- DIP2 (DISCO Interacting Protein 2)
- disp (dispatched)
- dlp (dally-like)
- EcR (Ecdysone receptor)
- Eph (Eph receptor tyrosine kinase)
- Fak (Focal adhesion kinase)
- g (garnet)
- Hcs (Holocarboxylase synthetase)
- Hip14 (Huntingtin-interacting protein 14)
- Hsf (Heat shock factor)
- inaE (inactivation no afterpotential E)
- jvl (javelin-like)
- Kap3 (Kinesin associated protein 3)
- Lis-1 (Lissencephaly-1)
- Mctp (Multiple C2 domain and transmembrane region protein)
- Pak (p21-activated kinase)
- par-1 (par-1)
- Pc (Polycomb)
- Pcf11 (Pcf11 cleavage and polyadenylation factor subunit)
- Pkn (Protein kinase N)
- Sirt1 (Sirtuin 1)
- Tnks (tankyrase)
- wnd (wallenda)
